# purine nucleotide catabolic process

Organism: Aspergillus nidulans FGSC A4
Source: Gene Ontology annotations
Aspect: biological process
Evidence codes: IEA electronic annotation

The chemical reactions and pathways resulting in the breakdown of a purine nucleotide, a compound consisting of nucleoside (a purine base linked to a deoxyribose or ribose sugar) esterified with a phosphate group at either the 3' or 5'-hydroxyl group of the sugar.

Genes annotated directly (1):
- ANIA_06325 (putative pyrimidine 5'-nucleotidase): involved in, IEA

Further genes annotated to more specific terms (25):
ANIA_06251 ANIA_10096 pdeA tpiA isn1 ANIA_03059 ANIA_02180 gpdA ANIA_01202 ANIA_03331 ANIA_02334 pkiA ANIA_02638 hxkA ANIA_04255 ANIA_06037 ANIA_03223 pgkA ANIA_01888 enoA ANIA_08204 ANIA_09402 ANIA_02875 ANIA_02583 ANIA_05908

Identifier: GO:0006195
Synonyms: purine nucleotide breakdown; purine nucleotide catabolism; purine nucleotide degradation
Parent terms: is a purine nucleotide metabolic process; is a nucleotide catabolic process; is a purine-containing compound catabolic process
Child terms with annotated genes: NADP+ catabolic process (2); purine ribonucleotide catabolic process (21); purine deoxyribonucleotide catabolic process (2); NAD+ catabolic process (3)
